Disease: hereditary sensory and autonomic neuropathy type 5
Species: Xenopus tropicalis
Database: Alliance of Genome Resources disease annotations
Description: A hereditary sensory and autonomic neuropathy characterized by impaired pain and thermal perception in the extremities and selective reduction in small myelinated fibers that has material basis in homozygous mutation in the NGF gene on chromosome 1p13.
Identifier: DOID:0070145
Synonyms: congenital sensory neuropathy with selective loss of small myelinated fibers; hereditary sensory and autonomic neuropathy, type V; hereditary sensory autonomic neuropathy, type 5; HSAN 5; HSAN5; HSAN Type V
Parent terms: is a hereditary sensory and autonomic neuropathy; is a autosomal recessive disease; is a Congenital Pain Insensitivity
Evidence codes: IEA electronic annotation

Associated genes (1):
- ngf (nerve growth factor): implicated via orthology, IEA based on NGF (Hsa)
